Organism: Homo sapiens
Source: Enrichr library DepMap CRISPR GeneDependency CellLines 2023
Set type: genes whose CRISPR knockout reduces the fitness of a cancer cell line
Resource: https://depmap.org/

Genes (428):
MRPL19, H2AC7, SYNCRIP, BARD1, GCSH, LCE1F, KRT8, EXTL3, KNTC1, ZBED11, ABI1, CASC3, CCL7, RPL15, SDHAF2, MRPL50, MRPS18C, MIOS, RPL7L1, MRPS18B, RPS2, SUZ12, ALDOC, PRDX2, WASF2,
EEF1A1, SCAF1, PTP4A1, STX4, ERGIC2, EGR2, HSP90AA1, GUCA2A, TRNAU1AP, GKN2, MTRF1, DDX50, CIAO2A, MIX23, MRPL28, NPM1, OLA1, NAMPT, MEMO1, XAGE3, ARF6, AP3B1, YWHAZ, SAMD4B, INTS4,
BNIP2, CNOT7, KIAA1143, WAPL, GLRX, UBR2, RARS2, MYSM1, KRAS, DOLK, CTNNB1, ARHGAP30, LRRC37B, ARPP19, AMBRA1, MRPS6, SLC19A2, E2F3, EED, BRD7, ZNF91, VTI1B, CKS2, CNOT2, COQ2,
LCE2C, SNRPD3, NFYA, C1QBP, IL18, EGFR, LENG1, MRPS28, RAB7A, VPS36, ZFP69, TTC7A, ZNF43, CACYBP, MYBL2, ZNF780B, PTTG1, CRYGD, CPAMD8, NUP35, CHKA, ZSCAN20, GOT2, EXOC2, BTBD7,
ANG, RRAGC, GJA3, TRIP10, ZC3H13, GAB1, NCKAP1, TACC3, COXFA4, TADA2A, TMEM242, SCG5, IMMT, TEFM, COA5, NDUFAF2, RRN3, SAFB, MDM4, MRE11, MARK2, PPM1D, ATP5PF, TTC19, SLC25A26,
ARPC2, SLC33A1, METTL17, EFR3A, PRKACA, RBM27, SLC30A9, CEP131, MED7, AGBL3, UBE2S, LMOD3, CARM1, CS, AP1G1, ANKRD31, NCOA4, PPP2R2A, CDC25A, HYDIN, AP3M1, FOLH1, MRPS35, H4C9, CAB39,
UQCRQ, PARS2, ENDOG, HOXC5, RPL22L1, NASP, CMC1, RPL6, SSBP3, TWNK, ISYNA1, TIMM17A, SEPHS2, SLC25A5, COX6B1, SMG1, DRAP1, MORF4L1, SINHCAF, AKIRIN1, DNAJB11, MRM2, RCOR1, ANKMY2, CHCHD3,
DNAJA1, COX6C, IER3IP1, SHC1, NDUFA5, SOS1, WDR36, CXADR, RER1, KIFBP, PRAMEF12, IPO5, DDX17, GSDMA, UNC50, TMEM50B, TSC1, ADHFE1, FAM171B, NRAS, MIMS1, SPRR1B, ATP5PO, UBE2D4, MET,
CUL4A, SERP1, ZNF730, SRPK2, RPL23A, VDAC2, FCGR1A, UBE2H, TOX4, BTAF1, RPSA, KXD1, PDSS1, TMEM167A, SLC25A51, BOLA3, XYLT2, CTDNEP1, MEAF6, VPS4A, KMT5B, RPL35A, IQCB1, GRB14, SSR3,
FBXL6, ZMYM2, DNAJB6, TMEM248, WARS2, AP1S3, YAP1, EIF1AY, SSR2, MRPS2, LYRM7, ZBTB12, RPL21, STXBP3, DPY30, NDUFA8, HMGCLL1, COG4, CXCL2, TFB1M, INTS14, COIL, SEL1L, PCNP, THRAP3,
PRPF39, BRCA2, MKRN1, SMARCD1, LRTM1, LTF, EPOP, PTCD1, MRPL16, ARMC10, WDR70, EXT1, TOMM70, ALG10B, SLIRP, YJEFN3, ARF1, SLC16A4, PKHD1, RHOC, HIKESHI, ENSA, UQCR11, DIPK1A, TRAPPC13,
TAF1D, RPL36A, ZFR, DSTN, DEFB129, UBE2J2, MYBPHL, MRPS27, ZNF658, TXNDC12, RBM15, H3C11, MTCH2, NUBPL, TOR1AIP2, CYP3A43, NFU1, C8orf33, MPRIP, LCN15, KATNB1, MAP1LC3B2, MYG1, MRPL40, MED23,
BCS1L, GMNN, LENG8, CYP4F11, SUPT20H, GPC2, COX5B, KRABD5, RPS10, LMNA, RNASEK, ANKRD49, RPUSD4, ZRANB2, H2AC8, MRPS31, PTGES3, DMXL1, COCH, KLF5, PIK3CA, BET1, TUBB4B, TWF1, FEM1B,
MRPL48, VPS29, MBTPS2, TMEM41B, KRTAP5-1, KDM8, SLC25A38, TUFM, WNT1, CERS2, NSMCE2, KDELR1, ARF3, VPS16, PARL, MED24, LSM12, TXNDC9, RRAGA, FAR2, UBE2V1, MTRF1L, WRN, MED19, ERBB2,
CDIN1, HSD17B10, CEP290, TMEM92, RICTOR, MYB, JMJD6, ATAD1, FAM91A1, MRPS26, RAB6A, IRF2BP2, EIF5B, VEZF1, MDM2, ASCC3, PPP3R1, ATP5ME, CPM, GATB, DPM2, TSC2, ENAH, PPP3CB, H1-2,
RPL13A, HENMT1, MRPS33, NCKAP5L, SREBF1, SHOC2, POT1, SUMO2, MKI67, COX10, LPCAT3, ASNS, ESYT1, RTN4IP1, NDUFB1, PDCD5, OTUB1, AMY2A, JUNB, IFI44L, RHBDF1, YTHDF2, PIGW, THOC6, ATP5MG,
RAB11A, MPHOSPH6, CIT, CMTR2, SETDB1, RNF212B, PRKCSH, CIMAP3, FASN, CHTOP, DPM1, NDUFA13, TSFM, INTS10, NDUFA1, SLC25A40, RNF11, DUXA, BCAP31, UBE2Z, PPARG, SPINK14, TUBD1, ARL8B, NRBF2,
ZWILCH, GFM1, RBM7

Gene list: IM95
